Organism: Homo sapiens
Source: Rat Genome Database disease ontology annotations
Evidence codes: EXP inferred from experiment; IAGP association of genotype and phenotype

Genes annotated directly (1):
- NTRK2 (neurotrophic receptor tyrosine kinase 2): EXP from CTD; IAGP from ClinVar; IAGP from OMIM; 3 more

Disease: Obesity, Hyperphagia, and Developmental Delay
Identifier: DOID:9008733
Synonyms: OBHD
Parent terms: is a Hyperphagia; is a Developmental Disabilities; is a obesity
